# SEMA7A

Organism: Homo sapiens
Source: miEAA, NPInter mature

microRNAs (10):
hsa-miR-27a-3p, hsa-miR-216a-3p, hsa-miR-132-3p, hsa-miR-615-3p, hsa-miR-30b-3p, hsa-miR-1200, hsa-miR-590-3p, hsa-miR-3681-3p, hsa-miR-27b-3p, hsa-miR-128-3p
